# Adenoviridae Infections

Organism: Mus musculus
Source: Rat Genome Database disease ontology annotations
Evidence codes: IMP mutant phenotype; ISO sequence orthology

Virus diseases caused by the ADENOVIRIDAE.

Genes annotated directly (4):
- Nfkbia (nuclear factor of kappa light polypeptide gene enhancer in B cells inhibitor, alpha): ameliorates, ISO PMID:10692445
- Btk (Bruton agammaglobulinemia tyrosine kinase): susceptibility, IMP PMID:15140955
- Abo (ABO, alpha 1-3-N-acetylgalactosaminyltransferase and alpha 1-3-galactosyltransferase): susceptibility, ISO PMID:4375858
- Klrk1 (killer cell lectin-like receptor subfamily K, member 1): IMP PMID:21076062

Further genes annotated to more specific terms (1):
- Crp (C-reactive protein, pentraxin-related)

Identifier: DOID:9000873
Synonyms: Adenoviridae Infection; Adenovirus Infection; Adenovirus Infections
Parent terms: is a DNA Virus Infections
Child terms with annotated genes: pharyngoconjunctival fever (1)
